Gene set: condensed nuclear chromosome kinetochore
Species: Homo sapiens
Database: Harmonizome dataset COMPARTMENTS Curated Protein Localization Evidence Scores
Description: A multisubunit complex that is located at the centromeric region of a condensed chromosome in the nucleus and provides an attachment point for the spindle microtubules. (Gene Ontology, GO_0000778)
Set type: cellular component
Association: protein-cellular component associations by integrating evidence from manual literature curation
Measurement: association by literature curation

Genes (7):
- PLK1 (polo like kinase 1)
- CCNB1 (cyclin B1)
- CENPA (centromere protein A)
- NDC80 (NDC80 kinetochore complex component)
- REC8 (REC8 meiotic cohesin complex component)
- CENPE (centromere protein E)
- BUB1B (BUB1 mitotic checkpoint serine/threonine kinase B)
